# cysteine-type aminopeptidase activity

Organism: Aspergillus nidulans FGSC A4
Source: Gene Ontology annotations
Aspect: molecular function
Evidence codes: IEA electronic annotation

Catalysis of the hydrolysis of a single N-terminal amino acid residue from a polypeptide chain by a mechanism in which the sulfhydryl group of a cysteine residue at the active center acts as a nucleophile.

Genes annotated directly (1):
- ANIA_06399 (C1 family peptidase): enables, IEA

Identifier: GO:0070005
Parent terms: is a aminopeptidase activity; is a cysteine-type exopeptidase activity
